Organism: Macaca mulatta
Source: Gene Ontology annotations
Aspect: biological process
Evidence codes: IBA biological aspect of ancestor; IEA electronic annotation

Genes annotated directly (1):
- MTHFS (methenyltetrahydrofolate synthetase): involved in, IEA

Shown not to apply (1):
- PM20D2 (peptidase M20 domain containing 2): involved in, IBA

GO term: folic acid catabolic process
The chemical reactions and pathways resulting in the breakdown of folic acid, pteroylglutamic acid.
Identifier: GO:0046657
Synonyms: folate catabolic process; folate catabolism; folic acid breakdown; folic acid catabolism; folic acid degradation; vitamin B9 catabolic process
Parent terms: is a folic acid-containing compound catabolic process; is a water-soluble vitamin catabolic process; is a dicarboxylic acid catabolic process; is a folic acid metabolic process
